Relations of Homo sapiens GPR19 in MSigDB transcription factor motif sets, through Pathway Commons

GPR19 has its expression controlled by GTF2A1; GTF2A2; HAND1.